Organism: Homo sapiens
Source: miEAA, miRPathDB GO Biological process mature

microRNAs (1):
- hsa-miR-5000-5p

microRNA set: dopamine catabolic process
